EMBRYONIC BRAIN
Homo sapiens, Enrichr library TISSUES Experimental 2025

Set type: genes or proteins expressed in a tissue or cell type
Resource: https://tissues.jensenlab.org/Search

Genes (883):
AARS1, AARS2, AASDHPPT, ABAT, ABHD17A, ABLIM1, ABRACL, ACLY, ACTN1, ACTR10, ACTR3, ADAR, ADCY1, ADD1, ADGRG1, ADNP, AGAP3, AGPAT1, AHSA1, AKAP11, AKAP7, AKR1B1, AKT3, ALDH2, ANAPC11,
ANK2, ANK3, ANKRD46, ANP32B, AP2A1, AP2M1, AP3S1, APP, ARCN1, ARF3, ARF4, ARGLU1, ARHGAP21, ARHGAP33, ARHGAP45, ARL6IP1, ARL6IP5, ARL8B, ARMCX6, ARNT2, ARPC2, ARPC5, ARV1, ASNS, ASTN1,
ATAT1, ATF4, ATP1A2, ATP1B3, ATP2A2, ATP5F1A, ATP5F1B, ATP5F1E, ATP5MC3, ATP5MJ, ATP5MK, ATP5PB, ATP5PD, ATP5PF, ATP5PO, ATP6AP2, ATP6V0C, ATP6V0D1, ATP6V0E2, ATP6V1F, ATP9A, ATXN10, AUTS2, B2M, B4GALT5,
BAG6, BASP1, BCL11A, BEX2, BEX3, BEX4, BIRC2, BLCAP, BMERB1, BNIP3L, BPHL, BRD3, BTBD1, BZW1, BZW2, CADM1, CALM1, CALM2, CALM3, CALR, CAMK2N1, CAMK2N2, CAMKV, CAMLG, CANX,
CAP1, CAPNS1, CAPZA2, CARHSP1, CBX1, CBX3, CCNG1, CCT2, CCT3, CCT4, CCT5, CCT8, CD63, CD81, CDC123, CDC42, CDIPT, CDK11A, CDK2AP1, CDKN1B, CELF1, CELF2, CEP170, CFH, CHGB,
CHL1, CHMP5, CHN1, CIRBP, CKAP5, CKB, CLASP2, CLIP3, CLSTN1, CLTA, CLTC, CLU, CNBP, COMMD3, COPB1, COX4I1, COX5A, COX5B, COX6A1, COX6B1, COX6C, COX7A2, COX7A2L, COX7B, COX8A,
COXFA4, CPE, CRMP1, CS, CSDE1, CSNK2B, CSPG5, CSRP2, CST3, CSTB, CTBP1, CTNNA2, CTNND2, CUTA, CWC22, CXADR, CYB5R3, CYCS, CYFIP2, CYRIA, DACT1, DCLK1, DCTN2, DCTN3, DCTN6,
DCX, DDAH1, DDR1, DDX1, DDX17, DDX5, DDX55, DENND5A, DHX15, DKK3, DNAAF3, DNAJA1, DNAJC5, DNAJC6, DNER, DNM3, DOK5, DPYSL2, DPYSL3, DSTN, DTX4, DUSP12, DYNC1H1, DYNC1I1, DYNC1I2,
DYNC2I2, DYNLL1, DYNLRB1, DYNLT1, ECHS1, EDF1, EEF1A2, EEF1B2, EEF1D, EEF2, EFNB2, EIF1, EIF1B, EIF3CL, EIF3E, EIF3F, EIF3H, EIF3I, EIF3L, EIF4A1, EIF4A2, EIF4A3, EIF4B, EIF4G2, EIF4H,
ELAVL4, EML6, ENC1, ENO1, ENO2, ENOPH1, EPB41L5, EPS8, ERH, ERP29, ESD, EVL, FABP5, FABP7, FAM107A, FAM133A, FAM156B, FAM171A1, FAM32A, FAM3C, FAM8A1, FARSB, FAU, FBL, FDFT1,
FGF13, FKBP1C, FKBP3, FNBP1L, FOXG1, FSCN1, FTH1, FUS, FXYD7, FYCO1, FYN, GABARAP, GABARAPL2, GABBR2, GAD1, GAP43, GARS1, GDI1, GDI2, GET1, GFAP, GGACT, GGCT, GHITM, GLO1,
GLUL, GMFB, GNAQ, GNAZ, GNB1, GNG3, GNG5, GOLGA3, GPM6A, GPM6B, GPX4, GRIA1, GRIA2, GRINA, GRM3, GRTP1, GSTA4, GTF2I, H2AZ1, H3-3B, H3-5, HAX1, HDAC1, HDAC2, HDGFL3,
HIF1A, HINT1, HIVEP2, HLTF, HMGCS1, HMGN1, HMGN3, HNRNPA0, HNRNPA2B1, HNRNPA3, HNRNPAB, HNRNPC, HNRNPDL, HNRNPH1, HNRNPH2, HNRNPH3, HNRNPK, HNRNPR, HOPX, HSBP1, HSD17B4, HSP90AA1, HSP90AB1, HSPA1A, HSPA1B,
HSPA5, HSPA8, HSPD1, HSPH1, IARS1, ID2, IDH1, IGBP1, IGSF3, INA, INO80B, INPP5F, IRS2, ISCU, ITM2B, JPT1, JTB, JUND, KARS1, KCTD12, KHDRBS3, KIDINS220, KIF1B, KIF20B, KIF21B,
KIF23, KIF5C, KIFAP3, KLC1, KLHDC2, KMT2E, KMT5C, LAMTOR1, LAPTM4A, LASP1, LDHA, LGI1, LHX2, LIMCH1, LMO4, LONP1, LPL, LRRC47, LRRTM2, LSM3, LUC7L3, LY6H, LYSMD4, LZTS1, MACF1,
MAGED1, MAGEH1, MAP1B, MAP1LC3B, MAP4, MAPK6, MAPT, MARCKS, MARK4, MAT2A, MCCD1, MEF2C, MEIS2, METTL9, MFF, MFSD2B, MGST3, MICU1, MKRN2, MLF2, MMADHC, MMD, MN1, MOAP1, MORF4L1,
MORF4L2, MPPED1, MRFAP1, MRFAP1L1, MRPL35, MRPL41, MRPL52, MSANTD3-TMEFF1, MSL1, MSMO1, MT3, MTCH1, MTIF3, MTPN, MTSS1, MXI1, MXRA7, MYH10, MYL12A, MYL12B, MYL6, MYL6B, MYO10, MYO1D, MYT1L,
NAP1L1, NAP1L3, NARS1, NBEA, NCAM1, NCAN, NCK2, NCKAP1, NCOA4, NDFIP1, NDRG1, NDRG3, NDRG4, NDUFA1, NDUFA12, NDUFAB1, NDUFB1, NDUFB11, NDUFB2, NDUFB4, NDUFB8, NDUFB9, NDUFC1, NDUFC2, NDUFS2,
NDUFS5, NDUFV1, NEDD8, NEFM, NELL2, NETO2, NFKBIA, NGRN, NIBAN2, NIPSNAP1, NISCH, NME2, NME7, NMNAT2, NNAT, NONO, NOP10, NOP53, NPM1, NPPC, NPY, NPY1R, NR2F1, NREP, NRGN,
NSA2, NSG2, NT5C3B, NUDT11, NUP210L, OAT, OAZ1, OCIAD1, OFD1, OLA1, OLFM1, OPCML, OTUD6B, OVOL3, PAFAH1B1, PAGE3, PAPSS1, PARK7, PBX1, PCBP1, PCBP2, PCBP4, PCDHA4, PCDHAC2, PCDHGC4,
PCMT1, PCNP, PCSK1N, PDE2A, PDZD9, PEA15, PEBP1, PEG10, PELI1, PFDN5, PFKM, PFKP, PFN2, PGAM4, PGK1, PGRMC1, PHB2, PI4KA, PINK1, PJA1, PJA2, PKIA, PLCD3, PLEKHA7, PLPPR1,
PLPPR4, PLS3, PNKP, PNMA1, PNMA2, POGZ, POLR2B, POLR2G, POMP, PON2, PP2D1, PPA1, PPP1CC, PPP2CA, PPP2CB, PPP2R1A, PPP2R2C, PPP3CA, PPP3CB, PRAM1, PRDX1, PRDX2, PREPL, PRICKLE4, PRKACB,
PRKAR1A, PRKAR2B, PRKCB, PROC, PRRC2B, PRXL2B, PSD3, PSMA6, PSMB3, PSMB4, PSMB5, PSMB7, PSMC1, PTDSS1, PTGES3, PTP4A2, PTPRD, PTPRK, PTPRZ1, PTTG1IP, PUF60, PUM1, QKI, R3HDM1, R3HDM2,
RAB10, RAB11A, RAB1A, RAB23, RAB31, RAB6A, RAB6B, RAB6C, RACK1, RAD21, RALGDS, RALYL, RAN, RAP1GDS1, RASSF2, RBFOX2, RBM39, RBM5, REC114, REEP1, REEP5, RETSAT, RHOA, RHOB, RING1,
RNF11, RNF187, RNPS1, ROBO1, RPL10A, RPL11, RPL14, RPL18, RPL18A, RPL19, RPL22, RPL23, RPL27, RPL27A, RPL28, RPL30, RPL32, RPL34, RPL35, RPL35A, RPL36A, RPL36AL, RPL37, RPL37A, RPL38,
RPL39, RPL4, RPL5, RPL6, RPL8, RPL9, RPLP0, RPLP1, RPLP2, RPS11, RPS13, RPS14, RPS15, RPS15A, RPS16, RPS17, RPS18, RPS19, RPS20, RPS21, RPS23, RPS24, RPS25, RPS26, RPS27A,
RPS28, RPS29, RPS3, RPS3A, RPS4X, RPS5, RPS6, RPS7, RPS8, RPS9, RRAGA, RSF1, RSL24D1, RSPH10B, RTL6, RTN1, RTN3, RTN4, RUNDC3A, RUSC1, S100A10, S100A9, SARAF, SARS1, SATB1,
SATB2, SCAND3, SCD, SCG2, SCG5, SCN3A, SCN3B, SCOC, SCRN1, SDCBP, SEC11C, SEC61B, SEC61G, SELENOW, SEMA3C, SEPSECS, SEPTIN2, SEPTIN7, SERBP1, SERF1A, SERINC1, SERINC3, SERPINE2, SERPINI1, SET,
SF3B1, SF3B6, SFPQ, SFTPA2, SGSM2, SH2B2, SH2B3, SH3BGRL, SH3BP5, SH3GLB1, SHTN1, SIRT2, SKP1, SLC1A3, SLC25A23, SLC25A3, SLC25A5, SLC25A6, SLC35E2B, SLC38A1, SLC39A6, SLC6A17, SNAP25, SNAP91, SNCA,
SNN, SNU13, SNW1, SNX22, SNX32, SOAT1, SOAT2, SOBP, SOD1, SOX11, SOX4, SPARC, SPARCL1, SPATA9, SPINT2, SPOCK1, SPTAN1, SPTBN1, SRMS, SRP14, SRP9, SRSF1, SRSF11, SRSF2, SRSF3,
SRSF5, SRSF9, SSR2, SSR4, ST13, STARD7, STAU1, STMN1, STMN2, STMN4, STXBP1, SUB1, SULT4A1, SV2A, SYBU, SYNGR3, SYT1, SYT4, TAC4, TBC1D14, TBCA, TBCB, TCEAL2, TCEAL4, TCEAL6,
TCEAL9, TCF7L2, TCP1, TERF2IP, TEX35, TIMM22, TIMM8B, TKT, TLCD3B, TLE5, TM2D3, TMA7, TMEM130, TMEM14A, TMEM35A, TMEM59, TMEM63B, TMEM70, TMSB10, TMSB15B, TMSB4X, TNPO1, TNPO2, TOMM20, TOMM40,
TOMM7, TOMM70, TPI1, TPT1, TRIM28, TRIM37, TRIR, TSC1, TSC22D1, TSPAN13, TSPAN3, TSPAN7, TSPYL4, TTBK1, TTC3, TUBA1A, TUBB, TUFM, TXNL1, UBA1, UBA2, UBA52, UBB, UBC, UBE2E1,
UBE2E3, UBL3, UBL5, UCHL1, UFC1, UGP2, UQCR10, UQCRB, UQCRFS1, UQCRH, UQCRQ, USP11, USP48, VAMP2, VBP1, VDAC2, VDAC3, VIM, VOPP1, VPS51, VPS52, VSTM2L, VTA1, WASF1, WDR45B,
WDR47, WDR6, WDR82, WDR83OS, WNT3A, WSB1, WSB2, WWC1, XPNPEP3, XRCC6, YBX1, YPEL5, YWHAB, YWHAE, YWHAH, YWHAQ, YWHAZ, ZBTB18, ZC3H11A, ZCRB1, ZEB2, ZFAND2B, ZFAND5, ZFP36, ZGRF1,
ZMIZ1, ZMYND11, ZNF146, ZNF28, ZNF428, ZNF706, ZNF786, ZNF91
